Organism: Gallus gallus
Source: Gene Ontology annotations
Aspect: biological process
Evidence codes: IEA electronic annotation

Genes annotated directly (1):
- FGF10 (fibroblast growth factor 10): involved in, IEA

GO term: positive regulation of hair follicle cell proliferation
Any process that activates or increases the rate or extent of hair follicle cell proliferation.
Identifier: GO:0071338
Synonyms: up regulation of hair follicle cell proliferation; up-regulation of hair follicle cell proliferation; upregulation of hair follicle cell proliferation
Parent terms: is a positive regulation of cell population proliferation; is a regulation of hair follicle cell proliferation
Regulates: positively regulates hair follicle cell proliferation
